regulation of platelet-derived growth factor receptor-alpha signaling pathway
Danio rerio, Gene Ontology annotations

Any process that modulates the frequency, rate or extent of platelet-derived growth factor receptor-alpha signaling pathway.

Identifier: GO:2000583
Synonyms: regulation of alphaPDGF receptor signaling pathway; regulation of PDGF receptor-alpha signaling pathway; regulation of platelet-derived growth factor receptor-alpha signalling pathway
Parent terms: is a regulation of platelet-derived growth factor receptor signaling pathway
Regulates: regulates platelet-derived growth factor receptor-alpha signaling pathway
Child terms with annotated genes: negative regulation of platelet-derived growth factor receptor-alpha signaling pathway (1)
Aspect: biological process
Evidence codes: IGI genetic interaction; ISS sequence or structural similarity

Genes annotated directly (3):
- foxc1a (forkhead box C1a): acts upstream of or within, IGI with ZFIN:ZDB-MRPHLNO-061111-2, ZFIN:ZDB-MRPHLNO-061111-3 PMID:25250569
- foxc1b (forkhead box C1b): acts upstream of or within, IGI with ZFIN:ZDB-MRPHLNO-061111-2, ZFIN:ZDB-MRPHLNO-061111-3 PMID:25250569
- ift20 (intraflagellar transport 20 homolog (Chlamydomonas)): involved in, ISS

Further genes annotated to more specific terms (1):
- phf14 (PHD finger protein 14)
